Organism: Arabidopsis thaliana
Source: Gene Ontology annotations
Aspect: biological process
Evidence codes: IMP mutant phenotype

Genes annotated directly (8):
- AT4G27560 (UDP-Glycosyltransferase superfamily protein): acts upstream of or within, IMP PMID:27599367
- AT4G27570 (UDP-Glycosyltransferase superfamily protein): acts upstream of or within, IMP PMID:27599367
- BGLU10 (beta glucosidase 10): acts upstream of or within, IMP PMID:23298714
- COP1 (Transducin/WD40 repeat-like superfamily protein): acts upstream of or within, IMP PMID:17217468
- CRT3 (calreticulin 3): acts upstream of or within, IMP PMID:19763087
- CRY1 (cryptochrome 1): acts upstream of or within, IMP PMID:17217468 | involved in, IMP PMID:8528277
- EBS1 (EMS-MUTAGENIZED BRI1 SUPPRESSOR 1): acts upstream of or within, IMP PMID:19763087
- GSTF12 (glutathione S-transferase phi 12): acts upstream of or within, IMP PMID:22201047

Further genes annotated to more specific terms (19):
- MYC4 (Basic helix-loop-helix (bHLH) DNA-binding family protein)
- RNS1 (ribonuclease 1)
- AT3G28430 (CLEC16A-like protein)
- PAP1
- BHLH32 (basic helix-loop-helix 32)
- AT3G58110 (uncharacterized protein)
- DFR (dihydroflavonol 4-reductase)
- CIP7 (COP1-interacting protein 7)
- MYC3 (Basic helix-loop-helix (bHLH) DNA-binding family protein)
- MYBL2 (MYB-like 2)
- LDOX (leucoanthocyanidin dioxygenase)
- ATAN11 (Transducin/WD40 repeat-like superfamily protein)
- UGT84A2 (UDP-Glycosyltransferase superfamily protein)
- LZF1 (light-regulated zinc finger protein 1)
- NAC042 (NAC domain containing protein 42)
- AT4G14090 (UDP-Glycosyltransferase superfamily protein)
- UF3GT (UDP-glucose:flavonoid 3-o-glucosyltransferase)
- GLB1 (nitrogen regulatory P-II-like protein)
- AT5MAT (HXXXD-type acyl-transferase family protein)

GO term: anthocyanin-containing compound metabolic process
The chemical reactions and pathways involving anthocyanins, any member of a group of intensely colored soluble glycosides of anthocyanidins that occur in plants. They are responsible from most of the scarlet, purple, mauve and blue coloring in higher plants, especially of flowers.
Identifier: GO:0046283
Synonyms: anthocyanin metabolic process; anthocyanin metabolism
Parent terms: is a flavonoid metabolic process; is a pigment metabolic process
Child terms with annotated genes: anthocyanin-containing compound biosynthetic process (19)
